Organism: Homo sapiens
Source: Harmonizome dataset HMDB Metabolites of Enzymes
Set type: metabolite
Association: protein-metabolite associations by manual literature curation
Measurement: association by literature curation

Genes (39):
- PIGB (phosphatidylinositol glycan anchor biosynthesis class B)
- PIGH (phosphatidylinositol glycan anchor biosynthesis class H)
- GBGT1 (globoside alpha-1,3-N-acetylgalactosaminyltransferase 1 (FORS blood group))
- CD1D (CD1d molecule)
- NPC2 (NPC intracellular cholesterol transporter 2)
- GBA2 (glucosylceramidase beta 2)
- GPAA1 (glycosylphosphatidylinositol anchor attachment 1)
- PIGY (phosphatidylinositol glycan anchor biosynthesis class Y)
- PIGS (phosphatidylinositol glycan anchor biosynthesis class S)
- PLEKHA8P1 (pleckstrin homology domain containing A8 pseudogene 1)
- CD1E (CD1e molecule)
- CPTP (ceramide-1-phosphate transfer protein)
- PIGV (phosphatidylinositol glycan anchor biosynthesis class V)
- PIGL (phosphatidylinositol glycan anchor biosynthesis class L)
- PIGP (phosphatidylinositol glycan anchor biosynthesis class P)
- PIGQ (phosphatidylinositol glycan anchor biosynthesis class Q)
- LBP (lipopolysaccharide binding protein)
- PIGT (phosphatidylinositol glycan anchor biosynthesis class T)
- PIGG (phosphatidylinositol glycan anchor biosynthesis class G (EMM blood group))
- CD1C (CD1c molecule)
- PIGK (phosphatidylinositol glycan anchor biosynthesis class K)
- PIGN (phosphatidylinositol glycan anchor biosynthesis class N)
- PIGF (phosphatidylinositol glycan anchor biosynthesis class F)
- PIGA (phosphatidylinositol glycan anchor biosynthesis class A)
- PLEKHA8 (pleckstrin homology domain containing A8)
- PIGW (phosphatidylinositol glycan anchor biosynthesis class W)
- PIGX (phosphatidylinositol glycan anchor biosynthesis class X)
- B3GALT5 (beta-1,3-galactosyltransferase 5)
- CD1B (CD1b molecule)
- CD1A (CD1a molecule)
- PIGC (phosphatidylinositol glycan anchor biosynthesis class C)
- PIGM (phosphatidylinositol glycan anchor biosynthesis class M)
- GM2A (ganglioside GM2 activator)
- PIGZ (phosphatidylinositol glycan anchor biosynthesis class Z (Gwada blood group))
- GLTPD2 (glycolipid transfer protein domain containing 2)
- PIGU (phosphatidylinositol glycan anchor biosynthesis class U)
- PIGO (phosphatidylinositol glycan anchor biosynthesis class O)
- B3GNT5 (UDP-GlcNAc:betaGal beta-1,3-N-acetylglucosaminyltransferase 5)
- GLTP (glycolipid transfer protein)

Gene set: Ganglioside GD2 (d18:0/24:1(15Z))
Link: http://www.hmdb.ca/metabolites/HMDB11848
